familial partial lipodystrophy type 3
Xenopus tropicalis, Alliance of Genome Resources disease annotations

A familial partial lipodystrophy characterized by autosomal dominant inheritance that has material basis in mutation in the PPARG gene on chromosome 3p25.

Identifier: DOID:0070204
Synonyms: familial partial lipodystrophy associated with PPARG mutations; FPLD3; PPARG-related familial partial lipodystrophy; PPARG-related FPLD
Parent terms: is a familial partial lipodystrophy; is a autosomal dominant disease
Evidence codes: IEA electronic annotation

Associated genes (1):
- pparg (peroxisome proliferator activated receptor gamma): implicated via orthology, IEA based on PPARG (Hsa)
